Organism: Caenorhabditis elegans
Source: WormEnrichr library Coexpression Predicted GO Biological Process 2018
Set type: genes predicted for the term from their co-expression with genes already linked to it

Genes (200):
lpr-1, egl-46, bro-1, W03F9.4, syd-1, vps-25, lgc-4, nmgp-1, osm-6, che-2, lin-44, ceh-22, K07C11.10, ehn-3, dyf-6, fax-1, mapk-15, F57B9.1, lgc-23, hlh-13, gcy-36, ift-81, cup-4, B0205.4, daf-10,
mksr-1, nhr-258, T06C12.12, nphp-1, acy-1, bbs-2, nipi-4, osm-5, cmk-1, cav-2, sym-2, erd-2.1, ces-1, unc-4, ceh-34, tmem-218, exc-7, F10E7.9, marc-4, cka-2, F48F7.3, mps-2, lad-2, lin-11, nhr-23,
dyf-18, ift-139, galt-1, plx-2, ceh-48, lgc-26, cng-3, inpp-1, bus-18, nphp-4, dep-1, hch-1, mks-5, W09D10.5, srh-127, unc-6, lgc-28, aqp-4, ceh-31, nhx-1, F14B4.1, unc-30, che-13, col-105, madd-4,
F26E4.3, hlh-15, unc-3, twk-35, mig-17, hlh-6, rgs-3, unc-38, dsc-1, B0198.3, tbx-2, bbs-1, Y57G11C.22, abch-1, sup-9, sol-1, col-121, nab-1, twk-11, rrc-1, lpr-4, ast-1, his-41, aexr-2, slc-17.1,
phy-4, F47G4.4, mig-1, gcy-32, arl-3, aptf-1, T09F5.1, zag-1, lgc-20, ets-5, ttx-1, jkk-1, glr-8, strm-1, jbts-14, che-11, egl-1, lim-4, dma-1, daf-19, mls-1, unc-14, Y71F9AR.2, lgc-25, tba-6,
mks-1, gcy-33, mab-21, tmem-231, rab-28, lin-31, ccep-290, rabr-1, cdkl-1, unc-122, jnk-1, rgs-1, R05G6.5, ceh-28, rhgf-2, ldb-1, abcx-1, ceh-6, sfrp-1, bbs-8, cpna-5, cdh-3, ikb-1, mksr-2, bug-1,
lim-7, ZK792.7, mdl-1, lpr-6, acr-14, mcp-1, ift-20, kap-1, ifta-2, mks-6, R07B7.9, mks-3, C56G2.4, clhm-1, unc-115, calf-1, xbx-1, egl-38, fmi-1, unc-98, gcy-8, osm-12, ric-19, ift-74, T22F3.12,
ptp-3, aat-3, pha-2, mec-3, tap-1, pst-2, unc-86, hlh-34, srh-25, nsy-4, glr-1, egl-30, vab-3, che-12, mab-9, mks-2, dyf-1, unc-42, dhhc-11, sgn-1, lgc-27, twf-2, Y38C1AB.1, unc-69, bus-17

Set: protein localization to ciliary membrane (GO:1903441)
